# beta-funaltrexamine

Organism: Homo sapiens
Source: Probes & Drugs

Targets (4):
- NPBWR1 (neuropeptides B and W receptor 1): biochemical pActivity 7.03
- OPRD1 (opioid receptor delta 1): biochemical pActivity 7.89
- OPRK1 (opioid receptor kappa 1): biochemical pActivity 9.12
- OPRM1 (opioid receptor mu 1): biochemical pActivity 9.5
